RhoGAP5A
Drosophila melanogaster, FlyEnrichr library GO Biological Process 2018

Set type: genes annotated to a Gene Ontology biological process

Genes (28):
CG43658, l(3)psg2, mthl1, kis, CG30456, RasGAP1, wg, dally, vn, Dll, mew, ptc, Cyp18a1, TfAP-2, shn, ft, Ras85D, hth, fog, Cbl, tsh, tkv, psq, pcm, lbl,
fw, emc, PDZ-GEF
